Relations of Homo sapiens AKR1B10 in curated interaction databases, through Pathway Commons

AKR1B10 interacts with ACACA (IntAct/BioGRID) [PMID 18056116]; AGPAT1 (BioGRID) [PMID 33961781]; AGR2 (BioGRID) [PMID 31436131]; AKR1B15 (IntAct/BioGRID) [PMID 26186194, 28514442, 33961781]; AKR1D1 (IntAct/BioGRID) [PMID 26186194, 28514442, 33961781]; C18orf21 (BioGRID) [PMID 33961781]; C1orf35 (BioGRID) [PMID 33961781]; CCR1 (BioGRID) [PMID 33961781]; CDK15 (IntAct/BioGRID) [PMID 28514442, 33961781]; CDK9 (BioGRID) [PMID 26209609]; CERS3 (BioGRID) [PMID 33961781]; COX17 (BioGRID) [PMID 35831314]; DDX19B (IntAct/BioGRID) [PMID 26186194, 28514442]; FNDC5 (BioGRID) [PMID 33961781]; GOT1 (BioGRID) [PMID 33961781]; HINT1 (BioGRID) [PMID 26344197]; HNRNPA1 (BioGRID) [PMID 25324306]; INPPL1 (BioGRID) [PMID 35271311]; ISG15 (BioGRID) [PMID 33024031]; NOS2 (BioGRID) [PMID 23438482]; OR2A4 (BioGRID) [PMID 33961781]; PCBP3 (IntAct/BioGRID) [PMID 26186194, 28514442]; PDE4DIP (IntAct/BioGRID) [PMID 28514442, 33961781]; PGK1 (BioGRID) [PMID 26344197]; PHF11 (BioGRID) [PMID 33961781].
AKR1B10 interacts with PIGT (BioGRID) [PMID 33961781]; POTEF (IntAct/BioGRID) [PMID 26186194, 28514442, 33961781]; PPP2R2B (BioGRID) [PMID 33961781]; RAF1 (BioGRID) [PMID 36244648]; SLC25A6 (BioGRID) [PMID 33961781]; SOX2 (BioGRID) [PMID 34732716]; SRRT (BioGRID) [PMID 33961781]; SSUH2 (BioGRID) [PMID 33961781]; STX17 (BioGRID) [PMID 33961781]; TBC1D22B (IntAct/BioGRID) [PMID 28514442, 33961781]; TERF2IP (IntAct/BioGRID) [PMID 21044950]; TSNAX (IntAct/BioGRID) [PMID 26496610]; VCP (BioGRID) [PMID 35562734]; VDAC1 (IntAct/BioGRID) [PMID 30021884]; ZRANB1 (BioGRID) [PMID 35944360].